oxidoreductase activity, acting on a sulfur group of donors
Caenorhabditis elegans, Gene Ontology annotations

Catalysis of an oxidation-reduction (redox) reaction in which a sulfur-containing group acts as a hydrogen or electron donor and reduces a hydrogen or electron acceptor.

Identifier: GO:0016667
Synonyms: oxidoreductase activity, acting on sulphur group of donors
Parent terms: is a oxidoreductase activity
Child terms with annotated genes: disulfide oxidoreductase activity (50); oxidoreductase activity, acting on a sulfur group of donors, NAD(P) as acceptor (16); oxidoreductase activity, acting on a sulfur group of donors, oxygen as acceptor (7); oxidoreductase activity, acting on a sulfur group of donors, disulfide as acceptor (13); oxidoreductase activity, acting on a sulfur group of donors, quinone or similar compound as acceptor (7)
Aspect: molecular function
Evidence codes: IEA electronic annotation

Genes annotated directly (1):
- png-1 (Peptide-N(4)-(N-acetyl-beta-glucosaminyl)asparagine amidase): enables, IEA

Further genes annotated to more specific terms (63):
- C02D5.2 (GILT-like protein C02D5.2)
- C02D5.4 (Glutathione S-transferase omega)
- C30H6.8 (protein-disulfide reductase)
- C32D5.8 (protein-disulfide reductase)
- C35D10.10 (Thioredoxin-related transmembrane protein 2 homolog)
- coa-6 (Cytochrome c oxidase assembly factor 6 homolog;PRORP domain-containing protein)
- coa-7 (Cytochrome c oxidase assembly factor 7 homolog)
- dld-1 (Dihydrolipoyl dehydrogenase, mitochondrial)
- dnj-27 (DnaJ homolog subfamily C member 10;Thioredoxin domain-containing protein)
- dpy-11 (Thioredoxin-related transmembrane protein 1)
- ero-1 (Endoplasmic oxidoreductin;Endoplasmic reticulum oxidoreductin-1)
- F10D7.3 (putative monothiol glutaredoxin F10D7.3)
- F11C1.1 (CHCH domain-containing protein)
- F17B5.1 (protein-disulfide reductase)
- F35G2.1 (Sulfhydryl oxidase)
- F37H8.5 (GILT-like protein F37H8.5)
- F42H10.2 (coiled-coil-helix-coiled-coil-helix domain-containing protein)
- F44E2.6 (Peptide-methionine (R)-S-oxide reductase;putative methionine-R-sulfoxide reductase B)
- F47B7.2 (Sulfhydryl oxidase)
- F56C11.3 (Sulfhydryl oxidase)
- glrx-10 (Glutaredoxin-1)
- glrx-21 (Glutaredoxin domain-containing protein)
- glrx-22 (Glutaredoxin domain-containing protein)
- gsr-1 (Glutathione reductase, mitochondrial)
- gst-44 (Glutathione S-transferase omega)
- gsto-1 (Glutathione transferase omega-1)
- gsto-2 (putative glutathione transferase omega-2)
- gsto-3 (GST N-terminal domain-containing protein;Glutathione-dependent dehydroascorbate reductase)
- msra-1 (peptide-methionine (S)-S-oxide reductase)
- nxnr-1 (protein-disulfide reductase)
- pdi-6 (Protein disulfide-isomerase A6 homolog)
- pqn-48 (Prion-like-(Q/N-rich)-domain-bearing protein)
- R05H5.3 (protein-disulfide reductase)
- R07E5.4 (Gamma interferon inducible lysosomal thiol reductase)
- selt-1.1 (Thioredoxin reductase-like selenoprotein T homolog selt-1.1)
- selt-1.2 (Thioredoxin reductase-like selenoprotein T homolog selt-1.2)
- semo-1 (Methanethiol oxidase)
- sqrd-1 (FAD/NAD(P)-binding domain-containing protein;Pyr_redox_2 domain-containing protein;Sulfide:quinone oxidoreductase, mitochondrial)
- suox-1 (Cytochrome b5 heme-binding domain-containing protein;sulfite oxidase)
- T05F1.11 (protein-disulfide reductase)
- T10H10.2 (Sulfhydryl oxidase)
- T28A11.13 (protein-disulfide reductase)
- trx-1 (Thioredoxin-1)
- trx-3 (protein-disulfide reductase)
- trx-4 (Thioredoxin)
- trxr-1 (Thioredoxin reductase 1;thioredoxin-disulfide reductase)
- trxr-2 (putative glutathione reductase 2)
- txdc-12.1 (Thioredoxin domain-containing protein)
- txdc-12.2 (Thioredoxin domain-containing protein)
- txdc-17 (Thioredoxin domain-containing protein 17)
- txl-1 (Thioredoxin-like protein)
- W01B11.6 (Thioredoxin domain-containing protein)
- W04A4.3 (DUF19 domain-containing protein)
- Y18D10A.2 (Gamma-interferon-inducible lysosomal thiol reductase)
- Y49E10.4 (protein disulfide-isomerase)
- Y55F3AR.2 (Thioredoxin domain-containing protein)
- Y9C9A.16 (Sulfide:quinone oxidoreductase, mitochondrial)
- ZC334.7 (Glutaredoxin domain-containing protein)
- ZK616.2 (CHCH domain-containing protein)
- ZK616.3 (CHCH domain-containing protein)
- ZK669.2 (Gamma-interferon-inducible lysosomal thiol reductase)
- ZK669.3 (GILT-like protein ZK669.3)
- ZK973.11 (Thioredoxin domain-containing protein)
